# PMC9005964-DataSheet 1.xlsx-Sheet1-FOXO1 FOXO1

Organism: Homo sapiens
Source: Enrichr library Rummagene transcription factors
Set type: gene sets mined from supplementary tables of open-access papers
Resource: https://rummagene.com/

Genes (11):
ADCY1, CD274, CHUK, COP1, CXCL1, CXCL2, CXCL3, IGF1, MLST8, NBR1, RALGDS

Study: PMC9005964
